# childhood hepatocellular carcinoma

Organism: Homo sapiens
Source: Rat Genome Database disease ontology annotations
Evidence codes: IAGP association of genotype and phenotype

A hepatocellular carcinoma that occurs in children and is characterized by a distinct etiological predisposition, biological behavior, and lower frequency of cirrhosis as compared to adult hepatocellular carcinoma.

Genes annotated directly (1):
- MET (MET proto-oncogene, receptor tyrosine kinase): IAGP from ClinVar

Identifier: DOID:0070322
Synonyms: pediatric hepatocellular carcinoma
Parent terms: is a hepatocellular carcinoma
